TG(14:0/22:2(13Z,16Z)/22:5(7Z,10Z,13Z,16Z,19Z))
Homo sapiens, Harmonizome dataset HMDB Metabolites of Enzymes

Link: http://www.hmdb.ca/metabolites/HMDB42688
Set type: metabolite
Association: protein-metabolite associations by manual literature curation
Measurement: association by literature curation

Genes (34):
APOA1 APOA4 APOA5 APOB APOC3 APOE CD36 CEL CES1 CETP CPT1A CPT1B CPT2 DGAT1 DGAT2 LIPA LIPC LIPE LIPF LIPG LPL MGLL MOGAT1 MOGAT2 MOGAT3
MTTP P4HB PLB1 PNLIP PNLIPRP1 PNLIPRP2 PNPLA3 PNPLA4 SLC27A1
